double-stranded telomeric DNA binding
Rattus norvegicus, Gene Ontology annotations

Binding to double-stranded telomere-associated DNA.

Identifier: GO:0003691
Parent terms: is a double-stranded DNA binding; is a telomeric repeat DNA binding
Aspect: molecular function
Evidence codes: IBA biological aspect of ancestor; IEA electronic annotation; ISO sequence orthology

Genes annotated directly (9):
- Xrcc5 (X-ray repair cross complementing 5): contributes to, ISO
- Hmbox1 (homeobox containing 1): enables, IEA; ISO
- Zbtb48 (zinc finger and BTB domain containing 48): enables, IEA; ISO
- Xrcc6 (X-ray repair cross complementing 6): contributes to, IEA; ISO
- Pura (purine rich element binding protein A): enables, ISO
- Terf1 (telomeric repeat binding factor 1): enables, IEA; ISO
- Apex1 (apurinic/apyrimidinic endodeoxyribonuclease 1): enables, ISO
- Rad50 (RAD50 double strand break repair protein): enables, IBA
- Terf2 (telomeric repeat binding factor 2): enables, IBA; IEA; ISO
